ESRRB
Homo sapiens, miEAA, miRTarBase mature

microRNAs (9):
hsa-miR-335-5p hsa-miR-6768-5p hsa-miR-6769a-5p hsa-miR-552-3p hsa-miR-6769b-5p hsa-miR-19b-3p hsa-miR-4695-5p hsa-miR-6748-5p hsa-miR-5008-5p
